Organism: Homo sapiens
Source: Harmonizome dataset GO Biological Process Annotations 2023
Set type: biological process
Association: gene-biological process associations from curated gene annotations
Measurement: association by literature curation

Genes (40):
- OPA1 (OPA1 mitochondrial dynamin like GTPase)
- TRIAP1 (TP53 regulated inhibitor of apoptosis 1)
- MUL1 (mitochondrial E3 ubiquitin protein ligase 1)
- SLC18A1 (solute carrier family 18 member A1)
- FLCN (folliculin)
- NOL3 (nucleolar protein 3)
- SLC25A6 (solute carrier family 25 member 6)
- PRKN (parkin RBR E3 ubiquitin protein ligase)
- AKT1 (AKT serine/threonine kinase 1)
- FXN (frataxin)
- TMEM14A (transmembrane protein 14A)
- IGF1 (insulin like growth factor 1)
- BNIP3 (BCL2 interacting protein 3)
- TFRC (transferrin receptor)
- HUWE1 (HECT, UBA and WWE domain containing E3 ubiquitin protein ligase 1)
- PPIF (peptidylprolyl isomerase F)
- ADCK1 (aarF domain containing kinase 1)
- SLC25A5 (solute carrier family 25 member 5)
- GHITM (growth hormone inducible transmembrane protein)
- PPARG (peroxisome proliferator activated receptor gamma)
- IAPP (islet amyloid polypeptide)
- HSPA1A (heat shock protein family A (Hsp70) member 1A)
- CLU (clusterin)
- SLC25A31 (solute carrier family 25 member 31)
- FZD9 (frizzled class receptor 9)
- PRELID1 (PRELI domain containing 1)
- GPX1 (glutathione peroxidase 1)
- OMA1 (OMA1 zinc metallopeptidase)
- SLC35F6 (solute carrier family 35 member F6)
- HGF (hepatocyte growth factor)
- BCL2L1 (BCL2 like 1)
- BAK1 (BCL2 antagonist/killer 1)
- MAPT (microtubule associated protein tau)
- PINK1 (PTEN induced kinase 1)
- ACAA2 (acetyl-CoA acyltransferase 2)
- SLC25A4 (solute carrier family 25 member 4)
- MPV17L (MPV17 mitochondrial inner membrane protein like)
- AVP (arginine vasopressin)
- PSMD10 (proteasome 26S subunit, non-ATPase 10)
- C11orf65 (chromosome 11 open reading frame 65)

Gene set: negative regulation of mitochondrion organization
Any process that decreases the frequency, rate or extent of a process involved in the formation, arrangement of constituent parts, or disassembly of a mitochondrion. (Gene Ontology, GO_0010823)
Link: http://amigo.geneontology.org/amigo/term/GO_0010823
